Organism: Caenorhabditis elegans
Source: Alliance of Genome Resources curated wild-type expression

Genes expressed here (5):
- egl-18 (Putative transcription factor egl-18): (Nematoda Life Stage, in situ reporter) PMID:11532911
- elt-6 (Transcription factor elt-6): (Nematoda Life Stage, in situ reporter) PMID:11532911
- hlh-2 (Helix-loop-helix protein hlh-2): (Nematoda Life Stage, immunohistochemistry) PMID:9187144
- pes-1 (Forkhead box protein pes-1): (Nematoda Life Stage, in situ reporter) PMID:8162851
- ten-1 (EGF-like domain-containing protein;Teneurin-1;Tox-GHH domain-containing protein): (Nematoda Life Stage, in situ reporter) PMID:15936327

Structure: ABplaaaaa
embryonic cell
Identifier: WBbt:0006348
Parent terms: is a embryonic cell
